galactose:proton symporter activity (GO:0015517)
Homo sapiens, miEAA, GO Annotations indirect mature

microRNAs (1):
hsa-miR-335-5p
